INSR (insulin receptor)
Homo sapiens, KEA3, Cheng.PPI library

Content: binding partners compiled by Cheng and colleagues

Interacting proteins (79):
INSRR, SOCS3, PTPRF, PTK2, INS, PIK3R3, CAV1, AHSG, SNX6, DCUN1D1, IGF1R, SMAD2, ARHGAP26, GRB14, YWHAB, SH2B1, IRS2, PTPRJ, GAB1, VAV3, PLCG1, VAV1, SYNCRIP, IRS1, STAT5B,
PTPN12, SORBS1, PTPN6, SNX4, IRF7, RACK1, PTPRK, PRKCD, CALM1, SNX2, RHOB, FABP4, CSK, CEACAM1, CBL, SOCS6, FRS2, GRB10, SOCS1, SHC1, PRKCA, PTPN11, PTPRB, DOK1, KHDRBS1,
HRAS, CAV3, MAPK3, PTPRC, JAK2, PIK3R1, STAT5A, SOCS2, GRB7, SNX1, IGF2, RASA1, DOK5, ACP1, SRC, CRK, DOK4, ADRB2, PTPRG, PTPRO, JAK1, RAF1, CRKL, SH2B2, ENPP1,
PTPN2, ARF1, MAD2L1, PTPN1
